Organism: Homo sapiens
Source: miEAA, miRPathDB GO Cellular component mature

microRNAs (7):
hsa-miR-196a-5p, hsa-miR-652-3p, hsa-miR-23b-3p, hsa-miR-760, hsa-let-7c-5p, hsa-miR-100-5p, hsa-let-7e-5p

microRNA set: respirasome
